Acinetobacter pittii PHEA-2: curated Gene Ontology annotations
Source: UniProt-GOA
Evidence codes: ISS sequence or structural similarity

aerobic phenol-containing compound catabolic process (biological process, GO:0046191)
- mphP (Phenol hydroxylase P5 protein): involved in, ISS
- mphL (Phenol 2-monooxygenase, oxygenase component MhpL): involved in, ISS

phenol 2-monooxygenase activity (molecular function, GO:0018662)
- mphP: enables, ISS
- mphL: enables, ISS
